Gene list: HT HAEMATOPOIETIC AND LYMPHOID TISSUE
Species: Homo sapiens
Database: Enrichr library Cancer Cell Line Encyclopedia
Set type: genes highly expressed in a cancer cell line relative to other lines
Resource: https://portals.broadinstitute.org/ccle/home

Genes (255):
DLEU2, VAMP1, NLRC3, EML6, GABRB2, IFNA21, CD180, DEPDC5, EYA3, TLR10, BFSP2, RPAP3, MRPL16, USP44, SSTR1, FOLR2, CYP2C19, PDGFD, SLC25A27, LOC100507433, CD247, PLD4, USP30, BCL2L11, C19orf44,
GFOD2, DLAT, SPI1, NUMBL, IKZF3, S100Z, BCL6, HDAC1, ADGRG5, LOC100507013, PTPRJ, FANCB, GRIN3B, LOC286149, ABI3, XK, NEIL1, FCRLB, TCP11L2, S1PR2, PIH1D2, CD19, METAP2, DTX1, LOC100505622,
POU2F2, PAFAH1B2, KCNK13, LRRK1, OGG1, OR1A1, GTF2E2, HINFP, USP34, DBIL5P, RBL1, GRAP, XPO1, LTB, IL10RA, KDM4D, MCM9, BICDL1, ANKLE1, SERPINA9, LOC100130522, CAPN13, ARL6, FGL2, CD22,
POU2AF1, FGR, MRPS18C, DSG1, SPMAP1, GGA2, LOC100507331, MAST2, CXCR5, GRHPR, RECQL5, STAP1, PUS10, ZSCAN20, NCF4, LOC221442, FCRL1, LOC100506274, C11orf65, CHCHD1, LOC100507062, KIAA0040, IGKC, SLAMF6, RRN3P2,
TG, TRMT10A, KCNMB4, CEP164, MBD4, DLGAP1, TERF2, ZNF547, SEMA4A, CCDC158, BTBD8, CWF19L2, SOCS1, TLL1, NDRG4, ENDOU, TEX12, ATE1, PROX2, MST1L, CPNE5, NAPSA, PTPRC, LOC100507423, SIGLEC10,
CCDC141, AICDA, ASB14, ZBTB14, TLR9, MTMR12, LRCH3, SIRT1, MYL2, LTA, LIPE, ZNF461, FCRLA, MARCHF8, MPEG1, KCNG3, STAT5B, LCK, PTTG2, ITSN2, LINC02145, LOC643037, TCL1A, ZNF143, HSF5,
RASGRP3, GNGT2, HLA-DOB, RAD9B, LOC554206, PTPRT, CYP2A7, OR8B2, LATS1, KCNN3, GNA13, ZNF876P, CNR2, NCOA3, PKD2L2, RGS13, HMCES, SLC9B1, SLA, PNRC2, LOC574538, OPN4, MIR9-2HG, GNB3, LOC100133039,
PALD1, SH2B2, FCGR2B, INSL5, LOC100506713, VPREB3, SLAMF1, GPR75, TRAPPC4, CD79A, SPATA12, ZW10, DRC10, PRDM15, JAML, USP28, PTAFR, SERPINB9, ACTL7A, TBXT, NIM1K, PPP2R1B, PNOC, CRHBP, SLX4,
AFF2, RND1, PPM1N, FGF14-IT1, BPNT1, RNF8, SNN, DNAJC27-AS1, RUBCN, LINC02912, UBE2DNL, NAPSB, KCNK12, LY86, LACC1, C1orf220, LOC100507228, IGLL1, SPIB, DCST2, EEPD1, CD79B, NKAPD1, HAUS8, CD37,
ACTL8, IZUMO4, CLEC7A, ZPBP2, NDUFAF6, BUD13, CD27, ZNF257, ZNF589, CDYL2, VNN2, PLEKHA8, IGHM, NFATC1, CD52, SSTR2, ZC3H12D, LOC100130458, CAMP, SLC2A5, CLEC14A, CD86, BLK, ELL3, FAM53B,
OVOL3, FAM167A-AS1, TSLIG3A, BPTF, SLC43A2
